hydroxypyruvate reductase [NAD(P)H] activity
Saccharomyces cerevisiae S288C, Gene Ontology annotations

Catalysis of the reaction: (R)-glycerate + NAD(P)+ = 3-hydroxypyruvate + NAD(P)H + H+.

Identifier: GO:0016618
Parent terms: is a oxidoreductase activity, acting on the CH-OH group of donors, NAD or NADP as acceptor
Child terms with annotated genes: hydroxypyruvate reductase (NADH) activity (1); hydroxypyruvate reductase (NADPH) activity (1)
Aspect: molecular function
Evidence codes: IBA biological aspect of ancestor; IEA electronic annotation

Genes annotated directly (3):
- YGL185C (putative hydroxyacid dehydrogenase): enables, IBA
- GOR1 (glyoxylate reductase): enables, IEA; IBA
- YPL113C (glyoxylate reductase): enables, IBA
